ERC1
Homo sapiens, Harmonizome dataset Pathway Commons Protein-Protein Interactions

ELKS/RAB6-interacting/CAST family member 1. The protein encoded by this gene is a member of a family of RIM-binding proteins. RIMs are active zone proteins that regulate neurotransmitter release. This gene has been found fused to the receptor-type tyrosine kinase gene RET by gene rearrangement due to the translocation t(10;12)(q11;p13) in thyroid papillary carcinoma. Alternative splicing results in multiple transcript variants. [provided by RefSeq, Jul 2014] (NCBI Entrez Gene Database, 23085)

Link: http://www.ncbi.nlm.nih.gov/gene/23085
Set type: interacting protein
Association: protein-protein associations from low-throughput or high-throughput protein-protein interaction data
Measurement: association by data aggregation

Genes (264):
SSR4, ADIPOR1, CEP295, PI4KB, CUL3, RASSF1, SMC4, CCDC77, NINL, SEC16A, OBSL1, MAX, EIF4B, AMOTL2, MED10, USP54, PSMA7, MZT2B, RAB6B, ECSIT, RPS27L, TCHP, PPFIBP1, CTNND1, PAN2,
ATP5MF, TECR, PARD3, TFAM, CHCHD3, APC, FN1, PARP2, TWF2, ITSN2, PATJ, UBA52, MED1, DNAJB12, TXN, RPL13, MRPL53, RASSF4, MAPK4, RBPJ, CTPS1, MRPL45, CEP72, CEP85, MED9,
MED28, FASTKD5, MAP1S, NONO, YBX1, P3H1, CDYL, EEF2, NDUFS2, NF1, BRSK2, AMOTL1, TSN, RASSF2, BAG5, LGALS1, MED7, TKT, CEP89, TAB2, NABP2, AKAP8, SSBP1, TRAFD1, MED24,
PRKCI, NOTCH2, PRPF6, TLCD3A, RNF130, MED23, CDK20, CNTROB, MED8, RIMS1, CBFB, FKBP8, OFD1, ANXA2, TJP1, CHUK, LATS2, NDUFAF3, MED14, TRIM37, PALS1, MED20, NFKB1, CAVIN3, NCBP1,
APOD, SIPA1L1, HSPA1B, TRIM21, PKP4, MAP1B, CCNC, ERBIN, QPCTL, TUBA4A, MAP3K3, GANAB, LLGL1, PIWIL2, STK3, MIA3, PDLIM7, EP400, PSMB2, APP, RASSF5, IGF2BP3, KBTBD7, NSUN4, MAPKAPK5,
NFKBIA, KIF6, PSMC6, NME2, GBF1, PRKCZ, CYC1, CAVIN1, MED21, UBC, ATP6V0D1, ANAPC5, ACTC1, RELA, RFC4, RASAL2, RBFA, DMXL2, MED6, NR4A1, SAV1, MED27, MED12, DNAJB11, GTF3C1,
PHB1, LZTS2, ETV3, NOP58, RASSF3, SMTN, AMER1, MTHFD1L, RAD23A, SH3BP4, RCN1, MED11, PFKP, STUB1, CALM1, ANAPC1, LMNA, TRAF6, MED31, ALMS1, ACTG1, SERPINH1, TMEM160, PIP, MED15,
CLU, AZGP1, NTPCR, MED30, CEP192, SRP9, RARS1, PSMD2, CDK19, CAMK2D, CTNNB1, MPHOSPH9, TJP2, NUP155, MED17, FOSL1, IRAK1, DDX17, PCM1, MED13, POLR2B, NSMAF, BAG2, CDK12, FLNA,
AFAP1, MED22, RUNX1, IQGAP1, TANC2, SSR1, ADNP, ATP1A1, TEFM, SMCHD1, SIPA1L3, WDR4, RIF1, MED13L, SDF2L1, TF, NOTCH1, CCDC88C, ENTR1, TAB1, EEF1G, TNRC6B, MAP3K7, CDK3, SMAD2,
IKBKB, YWHAG, MED4, PSMD1, OPA1, STK4, SQSTM1, PHLDB2, HSPB1, RBBP4, ERC2, MED18, STXBP4, SH3KBP1, PPFIA1, PIWIL1, NELFCD, MTM1, IKBKG, RBMS2, MED29, NUP93, KBTBD6, MPDZ, FOXP1,
FHL2, RAB6A, MED16, SMC1A, CKAP4, NUP160, FANCD2, XIAP, TCF12, RBM26, MYC, TP53, TRIM27, POLRMT
